Retrotransposon nucleocapsid
Homo sapiens, Enrichr library Jensen COMPARTMENTS

Set type: proteins located in a subcellular compartment
Resource: http://compartments.jensenlab.org/

Genes (235):
ACE2, ACKR2, ACOT13, ADGRG2, AFF1, AKAP13, ALB, ALG11, AOX1, AP3B1, APLF, APOBEC3A, APOBEC3F, APOBEC3G, APP, ASZ1, ATOH7, B3GALNT1, BAIAP2, BCL2L10, BEAN1, BNC1, BST2, C3W5P5, CA6,
CCL19, CCL25, CCL3, CCL5, CCR5, CCR7, CCR9, CD207, CD209, CD27, CD276, CD4, CD40, CD40LG, CD63, CD79A, CD80, CD81, CD83, CD86, CD8A, CDA, CENPV, CFB, CHMP4A,
CHMP4B, CHMP7, CLDN18, CLDN3, CLEC10A, CLEC4M, CLPS, CNTN1, CNTN5, COPG1, CPVL, CRYGD, CSF2, CTAG1B, CTNNA1, CTSA, CTSL, CUL4A, CXCR4, DBR1, DCAF1, DCP2, DDX41, DDX50, DDX53,
DUSP28, DUSP8, EFNB2, EIF3K, ELAPOR1, EMB, ENPEP, ERBB2, ERLEC1, ERVW-1, EVC, EXOSC1, EXOSC4, FCGR3B, FEZ1, FOXN1, FURIN, FUT2, FUT3, GIPR, GLS2, GOLPH3, GP5, GPNMB, GPR132,
GTF3C1, GTPBP1, GZMB, HAS1, HAUS3, HBE1, HBG1, HCCAT5, HMGA2, HPGDS, HSA-MIR-146A-5P, ICAM3, IFNA1, IFNAR1, IFNG, IL10, IL13, IL17A, IL2, IL21R, IL4, IL5, IL6, IRF6, ISG15,
ITCH, ITGAE, ITGAX, ITIH4, ITK, JTB, KAT6B, KIF13A, KLRK1, KRAS, LGALS2, LINC01191, MAGEA10, MAGEA3, MAK16, MIR7-3HG, MON2, MOV10, MPG, MRPL49, MSLN, MUC1, MX1, MYD88, MYOM2,
NAA30, NAA35, NAA38, NAA50, NALF2, NANP, NARS1, NCR3, NEDD4, NRSN1, NSG2, NUCKS1, NUP214, OR10A4, PAK1IP1, PIR, PLP1, PLXNA1, PPEF1, PPIA, PRNT, PVR, RCHY1, RHOBTB2, RHPN1,
RILPL2, RN7SL1, RNY3, RPL23, RPS20, RRAD, RTTN, S100B, SAMHD1, SAV1, SELENOI, SENP7, SERPINA5, SGCZ, SH2D1A, SIGLEC1, SKIC8, SLC10A3, SLC19A1, SLC25A36, SLC26A5, SLC50A1, SMOC1, SNX8, SPRY2,
SRFBP1, SYNJ2, TAS2R4, TLE4, TLR2, TLR3, TLR4, TLR5, TLR7, TLR9, TMBIM4, TMC6, TMC8, TMLHE, TNF, TPPP, TRIM17, TRIM22, TRIM5, TSG101, UBA7, UBE2L6, UBN2, VAPB, VPS25,
VPS28, VPS37B, VPS4A, VPS4B, VTRNA1, WWP1, XRN1, ZNF398, ZNF654, ZP3
